Relations of Homo sapiens TUBG2 in curated interaction databases, through Pathway Commons

TUBG2 interacts with ANLN (BioGRID) [PMID 31586073]; CCT2 (IntAct/BioGRID) [PMID 28514442, 33961781]; CCT3 (IntAct/BioGRID) [PMID 28514442, 33961781]; CCT4 (IntAct/BioGRID) [PMID 28514442, 33961781]; CCT5 (BioGRID) [PMID 33961781]; CCT6A (IntAct/BioGRID) [PMID 28514442, 33961781]; CCT6B (IntAct/BioGRID) [PMID 28514442, 33961781]; CCT7 (IntAct/BioGRID) [PMID 28514442, 33961781]; CCT8 (BioGRID) [PMID 33961781]; CFTR (IntAct/BioGRID) [PMID 26618866, 31324722]; CIAO1 (IntAct) [PMID 17353931]; DISC1 (IntAct) [PMID 31413325]; EIF1B (HPRD) [PMID 9566969]; FBXO6 (BioGRID) [PMID 22268729]; FHIP2B (IntAct) [PMID 34882091]; LCOR (IntAct) [PMID 35914814]; LONP1 (BioGRID) [PMID 33961781]; MAPK1 (IntAct/BioGRID) [PMID 31980649]; MZT2A (IntAct/BioGRID) [PMID 28514442, 33961781]; MZT2B (IntAct/BioGRID) [PMID 28514442, 33961781]; NME7 (IntAct/BioGRID) [PMID 28514442, 33961781]; PDCL (IntAct/BioGRID) [PMID 28514442, 33961781]; PEX14 (IntAct/BioGRID) [PMID 21525035]; PTP4A3 (IntAct) [PMID 17353931]; PXN (HPRD) [PMID 10840040].
TUBG2 interacts with RAF1 (IntAct/BioGRID) [PMID 31980649]; RB1CC1 (BioGRID) [PMID 34226595]; RNF19A (HPRD) [PMID 11237715]; SKA3 (BioGRID) [PMID 33106477]; TCP1 (IntAct/BioGRID) [PMID 28514442, 33961781]; TRIM67 (BioGRID) [PMID 36215168]; TUBG1 (IntAct/BioGRID) [PMID 28514442, 29568061, 33961781, 35271311]; TUBGCP2 (IntAct/BioGRID) [PMID 27015882, 28514442, 33961781]; TUBGCP3 (IntAct/BioGRID) [PMID 27015882, 28514442, 33961781]; TUBGCP4 (IntAct/BioGRID) [PMID 27015882, 28514442, 33961781]; TUBGCP5 (IntAct/BioGRID) [PMID 27015882, 28514442, 33961781]; TUBGCP6 (IntAct/BioGRID) [PMID 28514442, 33961781]; TXNDC9 (IntAct/BioGRID) [PMID 28514442]; UBA1 (BioGRID) [PMID 35271311]; WWP1 (BioGRID) [PMID 35264565]; ZDHHC5 (IntAct) [PMID 31402609].